Organism: Saccharomyces cerevisiae S288C
Source: Saccharomyces Genome Database phenotype annotations

Genes whose perturbation gives this phenotype (20):
- AZR1 (azole transporter): overexpression, classical genetics PMID:11113970
- BIM1 (microtubule-binding protein BIM1): reduction of function, systematic mutation set PMID:34663920
- CHO1 (CDP-diacylglycerol-serine O-phosphatidyltransferase): reduction of function, systematic mutation set PMID:34663920
- CRH1 (transglycosylase): overexpression, classical genetics PMID:9717239
- EFT2 (elongation factor 2): reduction of function, systematic mutation set PMID:34663920
- ERG11 (sterol 14-demethylase): overexpression, classical genetics PMID:9717239
- HOG1 (mitogen-activated protein kinase HOG1): reduction of function, systematic mutation set PMID:34663920
- ICT1 (lysophosphatidic acid acyltransferase ICT1): overexpression, classical genetics PMID:9717239
- INO1 (inositol-3-phosphate synthase INO1): reduction of function, systematic mutation set PMID:34663920
- ITR1 (myo-inositol transporter ITR1): null, classical genetics, YNB PMID:34903049
- MSN4 (stress-responsive transcriptional activator MSN4): reduction of function, systematic mutation set PMID:34663920
- NCP1 (NADPH--hemoprotein reductase): unspecified, classical genetics PMID:2543395
- NSG2 (Nsg2p): reduction of function, systematic mutation set PMID:34663920
- RPA49 (DNA-directed RNA polymerase I subunit RPA49): reduction of function, systematic mutation set PMID:34663920
- RPL27A (60S ribosomal protein eL27 RPL27A): overexpression, classical genetics PMID:9717239
- SET1 (histone methyltransferase SET1): null, classical genetics PMID:29263028
- SET3 (histone-binding protein SET3): null, classical genetics PMID:29263028
- TPP1 (polynucleotide 3'-phosphatase): overexpression, classical genetics PMID:9717239
- VHR2 (Vhr2p): null, classical genetics PMID:11342098
- YAR068W (uncharacterized protein): overexpression, classical genetics PMID:9717239

Phenotype: resistance to chemicals: increased (ketoconazole)
Parent terms: is a resistance to chemicals: increased
